Gene list: RIC3-DT
Species: Homo sapiens
Database: Enrichr library lncHUB lncRNA Co-Expression
Set type: genes whose expression correlates most with the named gene across public RNA-seq samples
Resource: https://amp.pharm.mssm.edu/lnchub/

Genes (100):
- MIR9-1HG (MIR9-1 host gene)
- PCDHGA2 (protocadherin gamma subfamily A, 2)
- AARD (alanine and arginine rich domain containing protein)
- ASIC1 (acid sensing ion channel subunit 1)
- DOK5 (docking protein 5)
- APBA2 (amyloid beta precursor protein binding family A member 2)
- FCHSD2 (FCH and double SH3 domains 2)
- PTPRS (protein tyrosine phosphatase receptor type S)
- B4GALNT4 (beta-1,4-N-acetyl-galactosaminyltransferase 4)
- CRMP1 (collapsin response mediator protein 1)
- KIF1B (kinesin family member 1B)
- PCBP4 (poly(rC) binding protein 4)
- CACNG7 (calcium voltage-gated channel auxiliary subunit gamma 7)
- RFTN2 (raftlin family member 2)
- SHISA7 (shisa family member 7)
- PCDHGA5 (protocadherin gamma subfamily A, 5)
- OLIG1 (oligodendrocyte transcription factor 1)
- SYNGAP1 (synaptic Ras GTPase activating protein 1)
- NFIX (nuclear factor I X)
- OLIG2 (oligodendrocyte transcription factor 2)
- SMARCD3 (SWI/SNF related BAF chromatin remodeling complex subunit D3)
- ZNF853 (zinc finger protein 853)
- PCDHGB7 (protocadherin gamma subfamily B, 7)
- SALL3 (spalt like transcription factor 3)
- TTYH1 (tweety family member 1)
- DCLK2 (doublecortin like kinase 2)
- CHD7 (chromodomain helicase DNA binding protein 7)
- ZNF454 (zinc finger protein 454)
- PCDHGA11 (protocadherin gamma subfamily A, 11)
- EN1 (engrailed homeobox 1)
- PCDHGB3 (protocadherin gamma subfamily B, 3)
- CSPG5 (chondroitin sulfate proteoglycan 5)
- APC2 (APC regulator of Wnt signaling pathway 2)
- FAM181B (family with sequence similarity 181 member B)
- PCDHGB6 (protocadherin gamma subfamily B, 6)
- FXYD6 (FXYD domain containing ion transport regulator 6)
- TRIM9 (tripartite motif containing 9)
- CLIP3 (CAP-Gly domain containing linker protein 3)
- MAP2 (microtubule associated protein 2)
- SRGAP3 (SLIT-ROBO Rho GTPase activating protein 3)
- LINGO1 (leucine rich repeat and Ig domain containing 1)
- PCDHGA9 (protocadherin gamma subfamily A, 9)
- PURG (purine rich element binding protein G)
- ST6GALNAC5 (ST6 N-acetylgalactosaminide alpha-2,6-sialyltransferase 5)
- FZD3 (frizzled class receptor 3)
- FAM168A (family with sequence similarity 168 member A)
- DPF3 (double PHD fingers 3)
- PCDHGA4 (protocadherin gamma subfamily A, 4)
- ARHGEF9 (Cdc42 guanine nucleotide exchange factor 9)
- PCDHGA8 (protocadherin gamma subfamily A, 8)
- PCDHGC4 (protocadherin gamma subfamily C, 4)
- ATAT1 (alpha tubulin acetyltransferase 1)
- MAST1 (microtubule associated serine/threonine kinase 1)
- NOVA1 (NOVA alternative splicing regulator 1)
- QKI (QKI, KH domain containing RNA binding)
- MAML2 (mastermind like transcriptional coactivator 2)
- TRIM46 (tripartite motif containing 46)
- NRXN2 (neurexin 2)
- PCDHGC5 (protocadherin gamma subfamily C, 5)
- CSMD2 (CUB and Sushi multiple domains 2)
- GPR173 (G protein-coupled receptor 173)
- WT1 (WT1 transcription factor)
- PCDHGB2 (protocadherin gamma subfamily B, 2)
- NLGN3 (neuroligin 3)
- NCAM1 (neural cell adhesion molecule 1)
- GPM6A (glycoprotein M6A)
- NOVA2 (NOVA alternative splicing regulator 2)
- PCDHGB1 (protocadherin gamma subfamily B, 1)
- BCAN (brevican)
- PEA15 (proliferation and apoptosis adaptor protein 15)
- ANKRD6 (ankyrin repeat domain 6)
- MAPK8IP1 (mitogen-activated protein kinase 8 interacting protein 1)
- ANO8 (anoctamin 8)
- PCDHGA6 (protocadherin gamma subfamily A, 6)
- SYT11 (synaptotagmin 11)
- ZNF711 (ZFX family zinc finger ZNF711)
- ZNF835 (zinc finger protein 835)
- ILDR2 (immunoglobulin like domain containing receptor 2)
- NLGN2 (neuroligin 2)
- GRIK5 (glutamate ionotropic receptor kainate type subunit 5)
- RIC3 (RIC3 acetylcholine receptor chaperone)
- MUC16 (mucin 16, cell surface associated)
- PCDHGC3 (protocadherin gamma subfamily C, 3)
- CTXN1 (cortexin 1)
- CASTOR3P (CASTOR family member 3, pseudogene)
- GRIA3 (glutamate ionotropic receptor AMPA type subunit 3)
- PCDHGA3 (protocadherin gamma subfamily A, 3)
- SCARA3 (scavenger receptor class A member 3)
- ARHGAP33 (Rho GTPase activating protein 33)
- PCDHGA7 (protocadherin gamma subfamily A, 7)
- DSCAM (DS cell adhesion molecule)
- PCDHGA1 (protocadherin gamma subfamily A, 1)
- GATAD2B (GATA zinc finger domain containing 2B)
- TP53BP2 (tumor protein p53 binding protein 2)
- SLAIN1 (SLAIN family member 1)
- MTCL2 (microtubule crosslinking factor 2)
- SPON1 (spondin 1)
- PCDHGA10 (protocadherin gamma subfamily A, 10)
- SOX8 (SRY-box transcription factor 8)
- USP49 (ubiquitin specific peptidase 49)
